SRSF1 (serine and arginine rich splicing factor 1) (part 1 of 4)
Homo sapiens, GTRD 20.06

Method: at least one ChIP-seq meta-cluster of the factor in the promoter, -1000 to +100 bp from the transcription start site

Bound genes (11837):
BUB1B, ZYG11B, ENSG00000239969, MAD1L1, MTHFD1L, NOL11, FHIP1B, KLHL22, LTBR, PARN, NFKBIL1, ENSG00000267570, RN7SL774P, SLC37A3, ZNF561-AS1, PER2, TMF1, BIRC3, SLC11A2, THOP1, AC138466.1, RUBCNL, CFAP65-AS1, HPS5, LINC00479,
TEDC2, DZIP3, INPP5D, N4BP1, VESTAR, ZNF713, ENSG00000261431, CD40, ARRDC4, MT-TY, SGSM3, AC139887.1, ZNF584, SIAH2, BLOC1S2, GSTT4, COMT, NCBP1, NUDT3, GPRC5B, RIOX2, RPS6KA4, UNC45A, MPHOSPH6, PCED1A,
DIDO1, ZNF561, MDFIC, AL136295.2, SPATA24, SLC25A24, CEBPB-AS1, SETD4, ENSG00000264668, ENSG00000244513, ZDHHC17, SMIM19, NDP-AS1, TTC3, RBM17, AARSD1, ENSG00000236008, OSMR, TBCD, TANAR, SLC30A7, KLHDC2, MRPL27, SLC6A2, ENSG00000250349,
TRA2B, PAICS, SKIL, PKP2, RBM34, TTC9, FBXL19, ZBTB3, WDFY3-AS2, COX5B, ENSG00000261553, PPP4R1, RPUSD4, ARHGEF9, LIMA1, KRCC1, PCBP1-AS1, H2AC11, MSI2, ACSL6, UBAC2, STK40, APEX2, GTF2IRD1P1, MYOM1,
WDR43, MXRA7, LATS2, THAP8, AMBP, TRUB2, LRRD1, AF213884.3, MINDY2-DT, MAN2A1, H2BC12, EIF5A2, RAPH1, CACUL1, TFG, AC010632.1, COCH, COA3, FAM131A, ZNF354A, ZNF860, ATL1, AC112907.3, ORC3, GADD45A,
TM9SF2, CHCHD1, FYN, AC117394.2, PJA2, ENSG00000277830, SIL1, MRPS22, ZCCHC4, PRDX1, ETS2, ZNF500, CADM2, NHSL1, ZNF321P, CCT4, DRG2, ATP5MK, CTNNA1-AS1, B4GALT6, AC006157.1, LINC01770, RHOBTB1, HSD17B14, OFD1,
RSPH14, PYGO2, ENSG00000267314, PLEKHF1, HNRNPUL2-BSCL2, KLHL5, NAB1, C8orf58, CYP20A1, RMDN2, NOP9, CFAP99, BMP8A, ANK2, NLRP14, USP33, ATAD2, LINC02259, PCNX3, ENSG00000232445, NADSYN1, RNF225, SLC39A7, TK2, TBCCD1,
ENSG00000256950, RMND1, ENSG00000269026, ENSG00000259115, SRRM2-AS1, TGFA, DARS2, MALRD1, GABARAPL1, MYBL1, ZNF503, AC023790.2, ENSG00000280266, ENSG00000258728, ENSG00000224988, ACTN2, LDHA, RRP1B, ENSG00000265008, SKI, DBR1, MIR5091, MAP3K4-AS1, PRKD1, SLC6A9,
LRRC41, ANKRA2, HPD, NOA1, ENSG00000282870, AC074032.1, PEX5, ERMARD, BBX, PMS2P3, EAF2, ENSG00000267395, MAP2K3, LAMP1, AC092295.1, AL135960.1, TCF19, PLEKHO1, ST3GAL5, ORAI3, SVIP, MAPK6, ILK, RRP7A, PACSIN3,
CLN5, RRP12, BX284668.6, AC012184.1, GPR108, ENSG00000250622, AC108673.2, CUL3, RASD1, Z98752.4, TSEN54, RPS3, MIR3663, NAPG, S1PR4, ELAVL1, ENSG00000259943, ECPAS, AC097639.1, SLC25A5, SEMA3B, TUBGCP6, MPHOSPH10P1, CCDC138, SOX6,
MACF1, EMG1-1, TMEM256, ATP6V0A2, AL050320.1, FOXL2, GDPD1, TRAPPC10, ZNF688, AF111167.1, ENSG00000253603, ICMT-DT, ANXA9, POR, NDUFA13, ARK2N, WDR35, ANKRD20A11P, COA1, PRODHLP, LINC02872, OMA1, TBC1D4, SLC25A15, ENSG00000260000,
RNA5SP85, SPDL1, CEP85, MBD6, GDF9, HERC5, RTEL1-TNFRSF6B, TASP1, AP003068.1, ELN, PPP1R3G, MTF1, TRAPPC5, EFNA4, DGAT2, ENSG00000279742, MIR3939, MAP3K12, ENSG00000267334, AC010980.1, ZNF652, ZSCAN5A-AS1, BLTP2, RN7SKP117, TMPRSS4,
TJP1, ZNF234, MIR483, CDH22, PHOSPHO2, ENSG00000263627, GALNS, KHNYN, IFRD2, AC120498.9, GALK1, LARGE2, BCL11B, THRA, BPHL, GCNT1, KDM5C, TLE6, ZNF235, GCGR, GSTM4, RUFY3, ESR1, ENSG00000261130, TOE1,
CAPNS1, HIPK1, MIF4GD-DT, CALU, LINC01931, RPS16, VSIR, RBBP7, ENSG00000233352, MIR4466, ENSG00000255073, MIR4673, ICAM2, CPQ, ARHGEF26, DRC8, RASGRP2, HNRNPD, ENSG00000257341, CAMK2D, EDC3, LPP-AS2, UBALD1, RBM23, HTD2,
AC011445.1, SPINDOC, KLHL24, KDM3A, HAT1, IAH1, ENSG00000181222, MXD4, DLG4, FBXL18, FOXN3, ZNF214, MARK4, ENSG00000229303, ENSG00000255992, CYB5R5, RPL23AP7, ZNF100, USP27X-DT, ENSG00000250222, TRA2A, CAMK1, RXFP4, ERCC6, RNF220,
ZC2HC1A, PRH1-PRR4, STX1A, SCRIB, LINC01270, ATXN2, SLC25A10, JPT1, PKIG, REPS1, ZNF525, ZNF649-AS1, TPTE2-AS1, CHST6, MIR149, PEDS1-UBE2V1, PER1, CAPN1, ENSG00000270332, CACNA1D, AC010997.3, KNOP1, CNP, SFI1, MAP2K5,
ENSG00000270761, TMBIM4, ENSG00000228340, RPRD1A, IFT57, CNIH3, POLR1F, GAREM1, CPNE7, ELOVL1, D2HGDH, PDK2, AP5S1, SDCBP2, FBXO44, RNF44, MIR210HG, CASKIN2, ADCY3, AL596094.1, CLHC1, IGF2BP1, TCF7L2, ATP2A2, MTFR1L,
FAT1, ENTPD8, CSF3R, NAXD-AS1, ZNF576, CCDC88B, STXBP5, POLE4, PLCG1-AS1, SLIRP-OT1, FAM169A, ECI2, SLC27A4, CMYA5, UPF3B, PEBP4, GALNT1, NUDT19, PALM, MCEE, GINS4, PLEKHF2, CNEP1R1, COL9A2, ENSG00000234625,
CWC22, DPY19L4, CADM4, TMEM98, PXMP4, SLC9A7P1, TMEM8B, AC021549.1, CPSF7, SLC41A2, ROBO2, MID1IP1, TLE5, LINC00240, STK35, CCNG1, CSGALNACT1, SAMD14, MAFK, ALOXE3, C22orf23, RNA5SP383, ENSG00000226864, DMAC2, TP53I13,
ORMDL2, ENSG00000184220, ICA1L, TMX2, SRP14, ENSG00000224629, SGK1, NUTM1, BFAR, MIER1, LINC01778, NPPB, HSPA2-AS1, LINC01276, KLHL18, LOC124909496, ENSG00000184414, PPFIBP1, OSBPL7, CCSAP, PSMD2, ENSG00000248290, PIK3C2A, PRDM16, TG,
CSE1L-DT, CYBC1, TMT1B, HEATR5A, SAT1-DT, MMP11, MAP2, SURF2, RING1, ADGRG1, C2orf72, RRM2B, CARM1, OTX1, ACAD9, WDR41, MTPAP, TOR1A, SNAP25-AS1, ZSWIM4, GNG4, CREB3L2, MYO7A, RAB21, ZNF551,
ZNF761, AL031848.2, AC022007.1, POMT1, ARL14EP, ZMAT3, ZNF503-AS2, DRAP1, ENSG00000259753, ENSG00000256407, PFN4, MAP3K8, ADAMTS10, NIPSNAP2, AC024909.1, E4F1, AC010997.2, ABHD5, LINC00028, AC104506.1, ENSG00000251445, LARP1B, NQO2, TGFB1I1, PNRC1-DT,
STN1, MINK1, CHDH, TPTEP1, CCNDBP1, TK1, AC040914.1, PACS1, N4BP2L2, E2F5, AD000671.3, MRPL55, KIFC1, LAMTOR1, LINC01843, TBC1D16, FXN, ENSG00000251450, LIPT2-AS1, CD8A, TMC6, ZNF550, CCDC68, SLTM, WEE1,
EIF1AY, POLR2J4, SESN2, ENSG00000257379, ANKRD39, SLC38A4, LASP1, ENSG00000244627, LOC100288637, CSE1L, TMEM231, DDX23, ITGB1, LCDR, LINC01569, ENSG00000262445, LINC02987, RAB2A, RNF216, LINC00957, ZFYVE28, KIAA1671-AS1, ENSG00000272146, CSPP1, AMPD2,
SPAST, ZC4H2, ACSL6-AS1, DLL4, ZIM2, LMBRD1, PLIN2, NFX1, PTBP2, ZNF318, IRF2BP2, HSPA2, ENSG00000258539, PTK2B, SLC12A2, TIMM17B, TSPAN2, RHNO1, GBA1, UHRF2, SRBD1, SSR4P1, ZNF236, ENSG00000271727, ELF2,
RNF213-AS1, MPC1, CERS6, AKT1S1, ENSG00000238045, APOA2, ENSG00000261215, SULT1C4, AL354861.3, RFX1, METTL26, SENP2, CTBP2, LYPD3, ENSG00000271600, SUGT1P3, CABLES1, IL34, ANXA4, POLI, ENSG00000271714, CCDC127, SREK1, COL1A1, AC005519.1,
MAGI1, SGTA, TRIOBP, CEACAM1, SLCO4A1, PPP1CB, GJB1, DNTTIP2, TRAPPC14, SRARP, SRSF3, AC233992.1, ENSG00000204183, AHI1-DT, UTS2B, CHTF18, AK6, PEAR1, HINT2, GABBR1, ALDOA, MECOM, ENSG00000272086, ALG9, AP3S1,
LYSMD4, KDM5A, SLC3A2, UBE2W, OXSR1, MTMR2, DNTTIP1, ORC6, ZBTB39, CRY1, GPHN, AC073842.2, ENSG00000244300, ENSG00000225398, BRF2, MORN1, CALR, ARHGAP22, PRMT2, NIPA2, THAP1, PRC1, ENSG00000267340, SOD1, CAP1P2,
LRRC8E, POLG, ENSG00000228776, LINC00574, ADSS1, C2orf92, ENSG00000231162, CCNC, ENTPD1-AS1, BARHL1, GNAT1, FLCN, CALM1, ANKRD11, PPIL2, ZNF777, ENSG00000276805, PIGH, TMTC4, NPTX2, APPL1, TNFAIP2, MINDY1, MIDN, RCAN2,
PACS2, ATF6-DT, RNF145, ENSG00000275437, TTC17, DNAAF3, LOC124902108, ENSG00000258125, ENSG00000105793, MELTF, EPM2AIP1, C17orf100, RNA5SP528, TMEM220-AS1, ARHGDIA, MRPL3, TF, ITFG2-AS1, SPATA20, GLIPR1L1, TM2D1, UNC119, LOC105369728, ENSG00000277986, CSRP1,
SOS1, AL161772.1, KLF14, DOCK7-DT, MIR933, JOSD1, BCL9L, CEP43, LIMK1, RWDD2B, EXOC8, ZNF407-AS1, PTPRD-DT, PRSS8, VPS37C, ELF3, XPNPEP3, WDR89, P4HA3-AS1, XNDC1N, TMEM160, PON3, DTYMK, SCIRT, OIP5,
SMAGP, ENSG00000260443, EMP2, DGKI, SNORD2, GOLT1A, BRSK1, ENSG00000278144, ENSG00000169084, GRAMD1A, ZNF334, MYO1C, ODC1, ENSG00000266473, FLYWCH1, ENG, CHID1, ZNF385C, LINC02018, CYB561D1, TSLIG3B, PLS3, ZNF8-ERVK3-1, TXNRD2, RNF10,
COQ3, CASKIN1, PROX1, TXNDC11, SAMMSON, ZSCAN26, ABL1, FARSA, SLC35A5, ZNF71, FAM221B, THRB, C5orf22, WDR83OS, TSGA10, DLD, PSMA4, TFPI, WDCP, VPS8, OIP5-AS1, PSMB3, AHCYL2, NDUFAF7, VSX2,
RPL13P5, KIAA2013P1, DOCK4, ENSG00000268061, LEMD2, SEMA5B, METTL13, SH3RF1, TSPAN11, TAF5L, VPS26B, NGRN, PALMD, C4orf36, VWA7, ARHGAP32, TMEM127, NBR2, H2AC20, UNKL-AS1, DLGAP4-AS1, EIF2AK3-DT, BORCS8, STRN4, ELOVL3,
RNF138, PSMG3-AS1, SYF2, PSMD14, SINHCAF, ALDH1L1, PPP1R9B, ENSG00000214455, ACTG1P25, SERINC4, LRRC47, ENSG00000258956, TCTN3, NUBP1, PMF1, RPL14, UNG, PACC1, INTS9, SEBOX, MRPS2, DDX41, ENSG00000272752, EIF4EBP1, DUX4L18,
ENDOU, KAT7, CHD9, SNAP29, IGSF9B, ENSG00000267477, ARHGAP18, SUGCT, KPNA6, CETN3-AS1, MIPEPP3, ZNF658, ID2-AS1, SART1, MTSS2, STIMATE, ENSG00000261427, AC084018.1, WAC, Metazoa_SRP, AL359182.1, ILF2, CBX3, ACVR1B, ZNF644,
PTPN18, KLC4, URB1, AL355001.2, HAUS5, UBFD1, SMARCC1, TIPRL, KDM4B, GHDC, AP001432.1, RHOB, AGER, STIM2, NUP54, VDAC2, BROX, ENSG00000260742, LOC100419293, ZNF646, AHCYL1, PCGF5, LRIG3, STK33, YIPF7,
STEAP2-AS1, ZNF12, MARCHF6, WARS1, REX1BD, CHML, RFK, PDE4DIP, AC127496.2, RRP1, NRCAM, SPATA41, ENSG00000227175, KAZALD1-DT, H2BC10, TDP1, RHOA, EXO1, METTL5, PTPN12, WFIKKN1, PGP, EMC9, PHF20, ALDH1A3,
ARSJ, MBTPS2, SFXN2, ENSG00000234773, POLR2I, ENSG00000214369, CYTH1, COX15, MPPED2, SMCO4, SLC28A1, MFNG, PDK1, ZNF8-DT, GLI3, ENSG00000280440, C8orf34, RASSF1, TXNDC15, TM9SF3, PGCKA1, TFRC, LRRC34, PANK2, LIPT1,
PLCB3, DAXX, TPPP3, CDK5R2, EEF1A2, LOC124904535, USP27X, LOC124904695, PCBP1, ENSG00000271397, TTC14, RRAGC, ENSG00000279283, UBAP2L, CLDND1, KDM5D, ENSG00000269388, FICD, IRF5, PDE9A, AL158055.1, AC016396.2, ZNF331, ENSG00000237298, CDC42SE2,
SLC22A11, TFB1M, MAP3K15, MOV10L1, BUB1, IGF2, RSL1D1, PKDCC, CBFA2T2, SHH, NKRF, CHMP7, TAF11, SECISBP2, ZNF487, AC067930.1, UBE2D3, TPMT, CHCHD3, DPYSL3, LRSAM1, SLC34A1, PIN1-DT, RANBP10, ECI1,
FKBP10, PDZD11, DOK4, ENSG00000263963, AC132872.3, PPM1F, EVI5, CROCCP3, NBAS, NOAZFP, MCPH1, SDC2, AC079949.2, MRPS17, ORC2, ZRANB2-DT, DOCK6, TAOK1, CISTR, SNRNP48, EPS8L3, TMEM120B, SVIL-AS1, EGR1, ZNF22-AS1,
TCFL5, MTFMT, AC096536.2, ARL6IP4, ENSG00000246560, PRKN, GTF2I, AC051619.6, GNPDA1, PSMA3-AS1, ACLY, PLA2G4D, ITGA2B, ABI1, XPO1, HAPLN1, CIAPIN1, GDPGP1, LOC100996437, RBP1, GAS2, TMEM52, PTGR1, RNU2-17P, ZNF639,
SIAH1, TPRKB, FBXO38, EPHX1, TMEM145, TRIP13, MIR6892, SPACA9, MROH1, PPHLN1, ZNF517, ATP6V1G2-DDX39B, MECP2, HEXIM2-AS2, DCPH1, PHF8, PUM2, ENSG00000237054, TRAK1, PPM1D, CDK5R1, ENSG00000272562, MMRN2, HSD17B1-AS1, NEMF,
RPPH1, ISYNA1, ACSS2, AC098934.4, KIAA1549, SDF2L1, BCL7C, ARHGAP40, MPLKIP, NR2F1, TRMT11, ESYT2, MSH3, FAM86KP, ZBTB11, TMEM43, COL6A1, COX6C, WAPL-DT, APAF1, TGFBRAP1, TTLL13, CDC27, FBLN1, CLDN11,
ENSG00000269019, BOLA3-DT, BNIP3L, AC087289.5, CARHSP1-DT, SMNDC1, SYNGR2, COX7A2L, RAD51D, BBOF1, NRP1, AC010271.2, RGL3, NEK10, MYL6, GATAD2B, ZNF143, RASSF7, CDK17, RSBN1, PDE4A, BTBD2, CASTOR3P, CYB5D1, LOC101928782,
ENSG00000249673, TOB2, SERINC5, RBM33-DT, TVP23C, SLC39A13, NRDC, ENSG00000257512, DMTN, KRT10-AS1, ZNF628, BEGAIN, ANKRD9, ENSG00000251467, ENSG00000270316, CCDC22, ZNF833P, PAFAH1B1, ZNF787, SEMA4D, TADA3, NME9, MME, STK11, MIR3195,
PIP4P2, PNO1, SHLD3, LOC105372253, SPPL2A, FUT6, ENSG00000270024, AKAP7, NDUFS7, KMT2C, ZNF215, MAD2L2, CISH, NRP2, SLC12A6, CGRRF1, SLC37A2, MRPL20-AS1, ENSG00000226239, TRIM33, PHLPP2, KCNJ10, ARL10, TMEM260, ENSG00000228288,
PPP2R1A, ZNF843, SPHK1, FOXN2, SNTG1, AC027644.3, LINC01547, ENSG00000276784, MIR4672, SBNO1, CPE, CCDC43, SRSF4, RBBP8, RNU5E-4P, SLC36A1, ENSG00000260057, CA13, U2AF1L4, EXOSC9, XAF1, MUC3A, ARL3, TBC1D8-AS1, TUSC2,
ENSG00000233203, SETD9, STX8, MATN1-AS1, BCORL1, PSTK, SMAD6, JAK2, ATAD3A, CACNG6, RAPGEF2, UBA5, ASB6, EFTUD2, DCAF1, AFG2B, TANC1, MIR4457, SBNO1-AS1, PNN, RAB20, CERS4, ZNRF1, HEXIM2, LAMA5,
LHFPL5, PAN3, AC092143.2, PDE4C, LINC01115, MRE11, AC064836.3, SSH2, ZNF280C, AL138966.2, SHC4, SPATA13, MTA2, POLR2B, NDRG1, DVL3, SYTL1, UQCC3, ZNF501, TOP1MT, GALK2, CALB2, DEK, AC007405.3, CFLAR,
SNX13, NIM1K, TRIQK, GOLT1B, PDGFRB, CEBPZ, TRAM1, AKT2, ICAM4-AS1, REEP5, KIF1C, RETSAT, BCL7B, S1PR2, AC093249.2, PEX16, ENSG00000228393, CDC16, RFC3, ENSG00000262481, ST20-MTHFS, AC016831.1, HIF1AN, MED24, TNKS2-DT,
SETBP1, SERP1, MAFF, PRKCZ-DT, RPL27A, B4GALT1, SALL2, LYRM4, MAGI3, ANKRD42-DT, SNORA78, CNIH1, ACTN1, ABCC12, MTA3, OPN3, XPOTP1, RELT, TMEM131, LINC00667, SMIM5, MPO, ENSG00000228327, MIR3124, ESRP2,
BTBD1, ENSG00000282864, ENSG00000280186, EIF4A2, ENSG00000279806, ENSG00000267047, LTBP1, ENSG00000281808, ZDHHC13, LARP7, ENSG00000240790, ENSG00000267228, ZSCAN21, P2RX4, RABEP2, KMT5A, PPM1N, ENSG00000234350, UNK, CORO7-PAM16, ENSG00000240006, MFSD2B, AC010907.2, BISPR, DHX16,
DNAH2, ZNF558, MDK, FKBP1B, RBM42, TAF6L, ENSG00000283108, RNPS1, AL118558.3, BLMH, MIR375, CHP1, ENSG00000258633, SLC29A1, OPLAH, LMOD1, CRY2, TRAPPC2, RPL34-DT, AC005225.2, SDAD1, RNU7-14P, LYRM7, ENSG00000253395, SNORD34,
HLCS-AS1, CIDECP1, EDA, AL356310.1, ZNF260, TATDN1, FAM220A, ARHGEF12, THAP12, EPS15, PHYH, ENSG00000204055, AC019131.1, LINC01140, WIPF2, MED15, TRMT1, SAXO2, HIGD2B, CYC1, ZNF317, ZNF789, ATP8B3, RNA5SP155, SGK3,
AKAIN1, AAR2, STEAP3, DCTD, WDR47, EML3, CLTB, TTC21B, LINC00857, ASTILCS, DNASE1, NECAP2, MRPS31, RAB11FIP1, LINC00659, USP54, XPC, PPP1R42, GMPPA, TMEM74B, POU2F1, NOB1, SIK2, TXNDC12, ZNF19,
RNASEH2B, ENSG00000253794, CHMP1A, RNU6-750P, PDZD7, LINC02851, NUP107, NRBP1, AC079305.3, ISG20L2, MAPT-IT1, PTPN23, BTG3, SEL1L, IGFL4, CMTM4, ENSG00000272645, PRKAG3, TMEM18-DT, POLR3H, ENSG00000260475, MGST2, PDE5A, ENSG00000188002, CSNK2A2,
DLX4, CKAP4, SLC34A3, ABCC4, ENSG00000258665, KIF13A, ZDHHC4, SYCE3, MSMP, TBC1D12, PITPNM1, NOL4L, PDIA4, ENSG00000271853, MPHOSPH10, RNF144B, DOK7, NIFK, CRYBB2P1, NFU1, AMER3, MRPL13, SRSF5, AC005606.2, COTL1,
ENSG00000203441, APOL2, LOC400622, TSLP, SRP14-DT, KLK6, AP000692.2, VIM, ENSG00000276087, AL592071.1, ANXA2, REXO1, CNTROB, A2M-AS1, TANGO6, RNU6-7, HSD11B1L, DHRS7, DUSP10, PKM, AL359458.1, EXD1, PPP1R35-AS1, PDE7B, DTX4,
DNAJB9, DNAAF11, ENSG00000269307, AL109976.1, FDXACB1, TMEM203, NUP58, FAM117A, PIK3R2, ENSG00000223475, QTGAL, PTPRA, ZNF587B, PRKRA, ARMC3, NUDC, LOC388282, SCUBE1, ZNF765, PDHA1, GLB1, NR2C2, EEF1E1, ENSG00000273062, MTMR12,
ENSG00000261485, ENSG00000183514, PPP2R1B, WNT1, ENSG00000220734, PRAME-AS, POLN, CAB39, NAPA, CNTD1, EPS8L2, DEPDC1B, LRRC74B, UPF3A, APC, PYURF, CD59, ENSG00000220347, AL160291.1, ENSG00000165121, AL158152.2, TEF, ACYP2, AL138831.2, GMDS-DT,
PIN1, BEND6, PROZ, RCHY1, C12orf60, ENSG00000283563, MIR145, SULT1A2, TNFRSF10C, CHST11, JUN, HTR5A-AS1, RANBP1, SNORA26, PARD3, RPL28, RAC3, ZNF566, SPATS2L, ENSG00000217801, RWDD3-DT, EPHB1, ZBTB18, DCAKD, PSPC1,
SLC25A44, PMF1-BGLAP, CDC42EP4, DDX19A, ENSG00000213999, ENSG00000238287, DNAH7, DNAAF10, WDR13, GDF15, SLC20A1, FBXO8, ESPNL, INO80B-WBP1, SNAP23, AC007601.2, PANK1, PIP5K1B, LURAP1L, IQCH-AS1, EFCAB14, EEFSEC, SERPINA5, ENSG00000215790, AC064801.1,
EFR3B, NUP155, P3H3, ENSG00000273155, ZNF510, SLC16A3, C19orf73, ENSG00000237004, S100A10, SDCBP, FUT8, B3GALT9, FSD1, PIGO, COL4A6, EBNA1BP2, MVK, MRPL24, AC127002.2, LINC02361, ADAM22, CHCHD2, AURKC, RPL36P20, PMS2,
SNX1, RNF20, ZBTB17, NAE1, NOS3, GLE1, UBE3A, ENSG00000263809, OLFML3, RAI14, TBC1D9B, RPS4XP16, HIVEP3, USP11, ENSG00000279036, RAB5C, ENSG00000264914, BAZ2B, MT1E, TRIM23, NCAPH, TRAF2, SH3BP2, MIR4515, MIR200B,
ENSG00000271888, ALDH16A1, UACA, CELSR3, RIPOR3, TMED7-TICAM2, C2orf42, C1orf35, ZNF394, CRK, YBX1, FABP5, RDH10, LINC03057, ZNF589, ENSG00000213236, ENSG00000282381, RABEP1, SNORD54, ENSG00000234678, SS18L2, RRAS, SMYD4, RNF126, RPE,
PEDS1, RAB19, BLVRA, THYN1, VGF, ENSG00000145979, RARS2, SMOX, PLAUR, PDE4D, CDK13, YME1L1, DKKL1, NUDT5, CLCF1, JUND, SMCR8, AC136475.3, GORAB-AS1, GID8, SELENOOLP, TSPAN4, SCARNA20, TNFRSF10D, JMY,
KDM6A, COMMD6, SNRNP25, OBSL1, NPB, ENSG00000275559, PDGFB, LRRC45, HMGB3, DHX40, ENAH, LACTB2-AS1, ERG28, BCL6B, ENSG00000237799, AC008567.2, NUDT9, PPDPF, SETD6, AC005920.3, ENSG00000227262, ACSS3, CYP4V2, ARHGEF25, TSHZ2,
RAB35, SUPT3H, DCAF16, ST18, HRH3, GSK3B, FAAP24, PRDM2, TAPBP, AHNAK, EXOSC10, RN7SL649P, SDHAF4, ENSG00000223473, ENSG00000111850, INPP5B, ENSG00000254554, SLC51A, ENSG00000272192, BCL9, SLC25A35, PSMC3, JPH1, KCNJ2, RN7SL160P,
TMEM14A, LTAP1, TADA2A, PIF1, ANKAR, IDH2, CFAP96, MACIR, PIK3IP1, TMEM250, LOXL2, AP000892.1, AL353708.3, ERO1B, PGGHG, MICOS10-DT, C6orf62, TLK1, MAK16, SYNGR4, EEF1D, NOL12, C1RL-AS1, ALDH3B1, KCNAB2,
RAD17, TMEM42, ENSG00000267750, HSD17B8, NAT14, RPL36A, BTBD3, GTPBP3, SLC16A10, HIRIP3, USP1, EIF2B3, SRGAP1, TOR3A, CCDC92B, ENSG00000233711, TIMM23B, PTGES3L-AARSD1, IRX3, MRPL33, OSGEP, PGF, MIR3913-1, NDRG2, PSME1,
LEMD1, AC015802.4, UPK2, PLK1, MARF1, UBP1, ZFYVE21, STYXL1, NMU, TENT5B, FBRS, SMURF1, RNH1, TARBP2, CRBN, NXF1, RHOJ, GOLGA7, MATN3, SLC2A4, GSTM3, ACTBP1, ENSG00000233850, CDKN3, ENSG00000255054,
LIN7C, HPS1, BTG1, PIAS3, ENSG00000279609, UBE2E1, ENSG00000178636, PSMA5, STT3A-AS1, RNF2, ASB2, TTYH2, GFOD3P, GPR156, ENSG00000232098, AC098850.2, ABCA5, RTF1, FHDC1, TMA16, TNFRSF10A, WDR35-DT, ENSG00000231770, TRERF1, AC211476.2,
MIR1538, ROM1, ZC3H18, POLR3GL, BIRC6, AC007608.2, GOLGA2, PLK3, TRAM1L1, MRPL20, Y_RNA, PTPRU, PPP2R5C, RNY3, PRPF39-DT, UQCC5, NDRG3, AP005329.3, CLSPN, RPS19BP1, ZNRF3, ENSG00000212978, PPAN, ENSG00000271784, ZRSR2,
AL392172.1, SLC22A5, KNSTRN, LIN7B, ITCH, KDM2A, ENSG00000225880, TPK1, MGAT4A, HTRA1, KIAA2013, MTARC2, KATNIP, RALBP1, TUBA3FP, AC096677.2, UBE2V2, CITED2, USP12, NFE4, ENSG00000264970, PIN4, SNHG17, HELZ2, TACC3,
ABCB7, INTS6, SDF4, PREX1, TOP3B, MCRIP2, ELL, MIR4664, NATD1, DSG2, ZNF469, MED28, FN3KRP, ARRDC2, PSENEN, CCNL2, TFF3, SOCS2-AS1, CD247, NODAL, SPAG16, L3MBTL3, BCKDHB, SPMIP8, RBM10,
HSBP1, SFPQ, FECH, PTBP3, AL139246.5, BAZ1A-AS1, ANAPC15, ENSG00000167459, CASR, NPY1R, SNX3, UBB, STARD6, NOC4L, RGS9BP, PANX1, FOXC1, MMP14, EXOC7, ENSG00000176700, ENSG00000259347, ZNF567, ATP6V1G1, NPTXR, DTNB,
CDCA8, RRS1-DT, UFD1-AS1, DDX60L, AL109811.4, SPECC1, SCARA3, KIF3C, SNTA1, ZFAND3-DT, ENSG00000258887, RIDA, LOH12CR2, AP002433.1, CDR2, FOXP4, BCR, C12orf43, HESX1, MRPS11, COA6, HYDIN, BX539320.1, GTF2E2, MZT1,
KLC3, PSMA2, CWF19L1, DHX35, RTL8C, CYP2U1, PSMC5, ZNF573, CASP8, BIVM, CAMKMT, ENSG00000256861, CCDC9, TAF2, LOC101929566, AC005329.3, RSRC1, COPZ1, GFI1, TRAPPC9, MAPK6-DT, ST3GAL3, ZNF248, AFG1L, IPO13,
CFAP418-AS1, ZNF268, ENSG00000257921, BMP4, CCT3, AC006064.1, LOC102724087, SMG1P1, CYB5D2, ENPP2, ENSG00000242797, TMEM185B, LINC02352, EIF2AK1, NR2F2-AS1, SFRP4, LSM1, MTNAP1, AC026458.2, FDFT1, GFER, EBI3, AP006748.1, PRDM10, SEC23A,
CLIC1, ALKBH7, ENSG00000232885, GPX3, ENSG00000272383, DPAGT1, PTCD3, REL, ZNF691, DNMBP, CMC2, ANKRD17-DT, VPS13B, SAAL1, THPO, PPA1, GREB1, DIAPH1, PPP1R9A, KIFC3, AZIN2, MIF4GD, DNAJC1, TAB1, IFNAR2,
OSR2, TRIM27, FHIP2B, CHAF1B, AC008440.3, KIF15, SBDSP1, IFRD1, DDX39B-AS1, ENSG00000261029, KRT18P62, FUNDC1, LRRIQ3, SERPINB1, SNRNP40, RAB5A, GLUL, ZNF557, UFD1, M6PR, NPRL3, NSUN6, EBAG9, MMAB, ZDHHC6,
SMPD4BP, FAM43B, TMEM126A, U47924.1, ENSG00000228065, ATG7, ZFX-AS1, BAG3, ZNF324, VPS54, SEC22A, ISCA2, RHOG, LINC00494, ENSG00000226886, MAT2B, MRPL45, UBL7, YPEL3, ENSG00000213453, MTMR4, SLC7A5, TMEM216, NEURL3, HELZ,
ENSG00000237980, STAG3L4, TRIM4, BOLA3, CEBPB, ENSG00000255977, ENSG00000242337, ZNF778-DT, ENSG00000239899, RRP9, PTPRK, ENSG00000130703, PKN3, HIF3A, RFFL, OSBPL3, PCGF3, KCNJ11, LOC100128079, NUDCD1, MBTPS1, CRYM, ENSG00000196605, RRAS2, MPZL2,
WDR73, HNRNPU, PIGN, GRAMD4, KDSR-DT, SPO11, DNAI4, ATRAID, ZNF322, ENSG00000245526, NCAPH2, ENSG00000267676, SPRY1, PMM1, CDR2-DT, ZNF790, CAMSAP2, LRRC49, ZDHHC18, MRPL46, FBXO45, AC016876.3, PBK, TRIM11, ADD3-AS1,
PRKAG1, MED14, PAFAH2, AP4M1, ZNF875, MBLAC2, AC121761.2, SP3, USP37, UST, SHOC2, ENSG00000244619, LOXHD1, GATM, PLAGL2, OARD1, INPP1, LOC124900916, ENSG00000224897, PDIK1L, RALGDS, NFATC4, PRDM15, IGFBP3, RCOR2,
ARFGEF3, TFE3, SNHG5, ENSG00000111780, AK2, UROD, EEF2KMT, ZNF695, NLRX1, TOPBP1, ATF6, ENTR1, PIK3CD, LRRC28, ZFAND2B, PPP6C, INTS6-AS1, CTSA, EFNA4-EFNA3, HSPA1A, BECN1, SLC44A3-AS1, PANK1-AS1, DCTN4, LRPPRC,
SMARCAL1, ENSG00000254692, NOP14, RUFY1, KLHDC10, ENSG00000283189, CEACAM7, AP000721.2, FAT4, RAB3C, NDUFC1, ZNF224, SLC39A9, RMRP, IGF2BP2, FBXW7, PRPF39, ENSG00000225806, P4HA1, TYK2, PTK7, LSM2, AC005342.1, CEBPA, WDR75,
LRATD1, EXOC4, SLC22A3, ATP5F1B, CCDC85C, SNCB, AC012150.1, KCTD18, CTH, AL137009.1, ENSG00000226200, RPL5, LOC105372705, AC011498.1, GCC1, ZNF684, LOC105369167, ENSG00000235663, SLC25A25, MIR194-2HG, CRYBG3, SLC41A3-AS1, NAIF1, ZNF692-DT, FBXO22,
CXCR4, SH2B3, DUSP16, ENSG00000268107, MMS19, ARRB1, NRG1, DRC7, MRPL54, SPG11, VPS29, ENSG00000255159, PARD6A, PPIE, ENSG00000237786, TRRAP, FAM76A, CTBS, TFIP11, ZNF599, SIRAL1, GATA6, ENSG00000226314, MBD2, SSRP1,
RALB, LOC127814295, ENSG00000111671, ENSG00000246851, GNAS, SOX2, RRP36, ENSG00000257839, PRAME, LSM5, TMEM232, ENSG00000226659, TOB1, ZNF516-AS1, ENSG00000228265, SLC22A15, CCDC12, ARSK, NGEF, EIF3M, ELP2, ZNF48, MND1, ENSG00000255254, CORO1A,
NAMPT, CMC1, RNVU1-14, ENSG00000271538, CLSTN1, TNRC6B, CDK11B, PRMT5-DT, NHSL3, SCML1, IL17RB, EXT1, ZNF7, ENSG00000271857, AP000757.2, EIF2B5, THAP7-AS1, ZNF75D, ARMC7, CENPL, VWA8-AS1, NUP214, PTPRJ, AGBL2, TTYH1,
BEST1, UBQLN2, CPEB2-DT, RNF103, CIRSR, RALA, HMG20B, KIF12, RHBDF1, TGS1, SYDE2, HRAS, SPOCD1, LHB, MOB3A, NTPCR, TERC, MIR4525, CFAP54, ENSG00000272647, FAM111A-DT, TMEM123, BCKDK, AC132872.1, ENSG00000248092,
PATZ1, POLR1HASP, HECTD3, TMEM97, UBE2D2, PSD4, ATXN2L, ENSG00000213160, OSTC, SEC14L4, CCDC77, PDXDC1, EFCAB10, ING2, TST, LINC02749, PDE6D, SSBP4, TOM1L1, HAPSTR1, CYB561A3, C19orf12, ENSG00000279174, LINC01132, ENSG00000276185,
ENSG00000228695, SLC16A13, ZNF502, CHEK2, AP000347.2, NLGN4Y, PIGA, ENSG00000142539, MLLT10, SDHA, POLR2J, TMEM92, LINC01637, C1QTNF1-AS1, ZNF236-DT, SLC30A3, PSMD12, CA5A, ZNF547, ENSG00000234816, ACSL5, OLA1, STOML2, POP7, EIF4G3,
ENSG00000144785, DDX17, VSTM2A, CUL4B, TRIT1, SLC37A4, CNR1, LINC00112, KAT6B, FXR1, MANBAL, SNX33, TBC1D10B, INTS1, SSTR1, GATA2, TMEM263, GALM, SARS2, AC010735.2, RPL22L1, CDCP2, KRTCAP3, AASDH, CMTR1,
ACAT2, METTL14-DT, ENSG00000279114, NAGLU, IL15RA, OSGIN2, MAP2K1, PPP1R12A-AS1, SYNM, RACGAP1, HSCB, C19orf48P, MAP4K1, DPEP1, ZNF184, PRKD2, ABHD12, GPT2, LYST, SURF6, KRR1, LMLN, JMJD6, TLCD5, MIMT1,
HSD17B7, ZSCAN25, MCMBP, ANKRD40, MRPL48, SLC2A3, SRPK2, DENND6B, SLC35B2, AC010997.5, ASF1B, SMCHD1, MTERF2, LINC00847, MYCL, RASGRF1, NUSAP1, MRPS18C, CECR2, ENSG00000277072, EXD2, LOC100289230, REC8, ABCB10, LOC124900192,
NUP35, GIT1, NEURL4, AC027801.1, IREB2, ENSG00000230438, RDM1, ARID5A, CES5A, KIF1B, TMEM30A-DT, ZNF341, RBM28, NCMAP, ANKRD18B, SH2D7, MED28-DT, HEXA-AS1, AP1S1, TRAPPC2L, ADCK2, CAPRIN2, ZXDC, STRBP, GGN,
SMIM15, KMT5B, LRRC75B, MRPS31P5, CT83, DCDC1, TMEM200A, LINC01703, HAX1, CTF1, TRIM17, TNFRSF6B, DBP, TMEM218, CDK11A, NRDE2, PHIP, CNN2, ENSG00000269749, ZNF264, AGO2, ASAP2, KDM4C, KCNJ4, SEPTIN1,
CNTNAP5, PCYT1A, STIM1, TFIP11-DT, ENSG00000272525, YIPF1, TOP6BL, PLA2G6, GGCT, PNPLA6, RNASEH2A, METTL25B, ODF2L, ENSG00000275630, GINS3, SCFD2, ETNK1, MEAK7, CD74, PPP2R3B, GPSM3, ZNF839, CEROX1, KLHL20, ZSWIM1,
MT-TF, ISG20, RNU5B-1, AC009126.1, TOP2A, PGBD4, AC023137.1, BCL2, SH2B1, MIR1915, MT2A, SAP130, ZNF689, WDR83, MIRLET7I, HDAC2, AP006621.1, FASTKD2, DHX9, SRGAP2, ENSG00000260082, STXBP1, SON, GALNT7-DT, AC133552.5,
TSG101, LMAN1, CUX1, PLS1, RBM12, EDEM1, ENSG00000264187, UFSP1, TGFB3, PKD1, SPAG9, SEH1L, NHP2, GGNBP2, ENSG00000280571, UNC50, PAF1, RNF114, STAT6, ENSG00000176912, AC016550.3, ZBTB9, RFPL2, NKAPP1, MT-RNR1,
SCAF8, ENSG00000204872, NRAS, CYTH2, MICAL3, KISS1, CTDP1, ENSG00000255568, BICRAL, MRPL50, CD63, PFKM, ALKBH3, POLA2, FBF1, KIAA0319L, AC069209.1, DEGS1, ABR, LARP6, ENSG00000261717, PIGO-AS1, PIM3, RNU6-9, POLR1C,
TRIP12, KIAA0586, CIAO2A, GLO1, CDC50A, CYB561D2, NSMCE2, EGR2, NMRK1, ACTG1, CYSTM1, TNFSF9, FRA10AC1, HOXD10, MED23, SACK1H, LSR, MRPL14, BBS9, NSMF, IFT46, TNFRSF25, SLC39A5, RPAIN, AIMP2,
PRICKLE3, COMMD9, SPEF1, SPESP1, LINC00839, PRPF40A, AP000424.2, ZBED8L, BAG6, NDST2, NDUFV1, HES2, SUSD3, FMNL2, SERTAD3-AS1, PRKAR1B-AS1, MTPN, CCDC163, MAPK8IP3, PRPF4, AC016586.1, PKP4-AS1, MIEN1, PCDH1, TEX2,
AL512604.3, PXYLP1, SUSD4, CABIN1, RNF123, AC025165.4, IL27RA, EDEM3, JRK, GSDMB, SNORA4, LOC107984948, ELAC1, CROCCP2, AL121672.3, GABARAPL2, GADL1, HMMR, NLE1, PIAS2, TMEM101, ZMYM6, RAB11B-AS1, BACE1, G6PC3,
CEP55, RNASEH1, ENSG00000234636, MX2, HOXC10, C11orf58, ENSG00000255292, SORBS3, RPL26L1, ADSL, SEC22B, USP14, AC090844.2, TRIM26, ENSG00000260493, LINC01278, LAP3, FAM86HP, TNFSF13, ENSG00000280367, MBD4, KNL1, ENSG00000163156, AC004908.2, AC133550.3,
ARPC4, SLC31A1, CDCA4, TUT4, SEC11C, ZBTB40, ZBTB14, BTRC, ZNF569, PRKCD, VTRNA1-3, VPS13B-DT, HSD17B10, EP400, LIN52, AC097358.2, OXSM, COPB1, MEAF6, ENSG00000224647, TMEM255B, FNDC3B, AGPAT1, AKAP2, ENSG00000247199,
SNORC, EFL1, POMGNT2, ENSG00000280040, TUBG2, LOC124901405, NOX5, B4GALT7, KCNT2, ST6GALNAC4, SLC39A6, PDS5B, TMEM272, DCUN1D1, MTIF3, MED12, SH3GL1, PYM1, H2AC13, ZNF514, AL390719.2, DNM1, AC092944.1, ENSG00000279584, DNAJB5,
LOC732229, ENSG00000236021, SEC13, SYS1, GOLPH3L, RTCA, TNFRSF19, TMEM38A, TMBIM1, DUSP3, SPATC1L, PUS1, LGALS3BP, UBL7-DT, RPL17-C18orf32, GOLM2, CEP192, ZWINT, RPS23, ZBTB10, PRMT2IP, FAM161A, DUSP9, SYCP2, ENSG00000262587,
TAFA5, ANXA2R, C20orf96, CDC123, AC135178.4, PPP1R13L, TMEM183A, CHN2, GOLGA4-AS1, GPR137, CDC42, ZKSCAN2, AGPAT3, SEC23A-AS1, TARS1, ZBTB48, GLS, GFM2, UVSSA, ENSG00000230428, AGBL3, PDP2, RABGAP1, DHX8, B4GALNT2,
CBR1, ENSG00000227398, CCDC3, ENSG00000280607, MYO1F, AC007637.1, RUFY2, ZNF440, NCLN, AC026191.1, DUSP22, ENSG00000269038, SEPTIN9-DT, MAP3K4, DOP1A, EME1, EIF2AK4, EFNA2, SPCS1, FZD2, MIDEAS-AS1, SLC25A42, RHCE, LPP, SLC25A12,
ENSG00000267905, ENSG00000227482, TPD52L1, PSMD11, IWS1, ZNF555, THOC2, DMRT2, PALS2, AC005740.4, LINC03125, YBEY, CCM2L, RPP14, RTKN, SCGN, ENSG00000234494, INKA2, C5AR1, ENSG00000272721, MKNK1, RAD1, SEPTIN2, COL26A1, RNVU1-3,
WT1-AS, ZNF610, AC022154.1, LSM7, DHCR7, TBP, DEDD2, JAGN1, ARID5B, FBH1, CCZ1, F2RL1, HBP1, KMT2B, NBEAL1, IER5, ARHGEF1, EIF3G, INTS10, SNHG25, SH3BGRL3, IL32, SELENOF, TMEM168, LRP10,
SF3B2, NECTIN3, LINC00355, HASPIN, AP003900.1, LINC00540, ZNF2, SIRAL2, CCT5, CACNA2D4, BSDC1, FRAS1, LINC02482, PPIL3, SMG6, INSR, IMPA1, TBX2, INPP4A, DIP2A, PRH1, HCCS, TGIF1, ENSG00000250432, TFAM,
RN7SL236P, MIR340, YWHAZ, ZNF28, SIN3A, SMARCA4, TNS2, DNAJC4, CHPF2, ATG16L1, DHRS7B, EIF4E1B, GRIA4, SPNS2, SELENOS, NDUFB9, CEACAM16-AS1, ENSG00000255265, CHST10, COMTD1, LOC100130612, PIGL, ACOT9, AL020996.1, H4C2,
SLC71A1, EXOC2, GTPBP4, PPID, CAAP1, LARS2, PTTG1IP, ENSG00000204709, RPL31, TXN, MAPK1, ZNF654, COL16A1, C14orf93, KIAA1143, BCAR1, AC006511.4, ZNF692, CHORDC1, THADA, AC006483.2, VDAC1, MRGPRX3, ENSG00000258655, LMNB1
